GO term: cadmium ion transport
Species: Candida albicans SC5314
Database: Gene Ontology annotations
Description: The directed movement of cadmium (Cd) ions into, out of or within a cell, or between cells, by means of some agent such as a transporter or pore.
Identifier: GO:0015691
Synonyms: cadmium transport
Parent terms: is a transition metal ion transport
Aspect: biological process
Evidence codes: IMP mutant phenotype

Genes annotated directly (1):
- CRP1 (Crp1p): acts upstream of or within, IMP PMID:10940034
